Organism: Homo sapiens
Source: Enrichr library lncHUB lncRNA Co-Expression
Set type: genes whose expression correlates most with the named gene across public RNA-seq samples
Resource: https://amp.pharm.mssm.edu/lnchub/

Genes (100):
- ACYP2 (acylphosphatase 2)
- APLP1 (amyloid beta precursor like protein 1)
- AXL (AXL receptor tyrosine kinase)
- B3GNT4 (UDP-GlcNAc:betaGal beta-1,3-N-acetylglucosaminyltransferase 4)
- B4GAT1 (beta-1,4-glucuronyltransferase 1)
- BEND6 (BEN domain containing 6)
- BEX1 (brain expressed X-linked 1)
- BSCL2 (BSCL2 lipid droplet biogenesis associated, seipin)
- CAMK2B (calcium/calmodulin dependent protein kinase II beta)
- CAMK2N2 (calcium/calmodulin dependent protein kinase II inhibitor 2)
- CCDC163 (CCDC163 homolog)
- CCDC181 (coiled-coil domain containing 181)
- CCDC184 (coiled-coil domain containing 184)
- CDK5R2 (cyclin dependent kinase 5 regulatory subunit 2)
- CELF3 (CUGBP Elav-like family member 3)
- CERS1 (ceramide synthase 1)
- CHGA (chromogranin A)
- CNIH2 (cornichon family AMPA receptor auxiliary protein 2)
- CNTN1 (contactin 1)
- CPT1C (carnitine palmitoyltransferase 1C)
- CST3 (cystatin C)
- CTXN2 (cortexin 2)
- DBX2 (developing brain homeobox 2)
- DENND2A (DENN domain containing 2A)
- DIABLO (diablo IAP-binding mitochondrial protein)
- DMRTC1 (DMRT like family C1)
- DMRTC1B (DMRT like family C1B)
- DPP6 (dipeptidyl peptidase like 6)
- DUSP26 (dual specificity phosphatase 26)
- EID2B (EP300 interacting inhibitor of differentiation 2B)
- FAIM2 (Fas apoptotic inhibitory molecule 2)
- FAM171B (family with sequence similarity 171 member B)
- FIMP1 (fertilization-influencing membrane protein 1)
- FMN2 (formin 2)
- GABARAPL2 (GABA type A receptor associated protein like 2)
- GDF1 (growth differentiation factor 1)
- GDI1 (GDP dissociation inhibitor 1)
- GPR162 (G protein-coupled receptor 162)
- HAND2 (heart and neural crest derivatives expressed 2)
- HEPACAM (hepatic and glial cell adhesion molecule)
- HEPN1 (hepatocellular carcinoma, down-regulated 1)
- IFI27L2 (interferon alpha inducible protein 27 like 2)
- JAM2 (junctional adhesion molecule 2)
- JPH4 (junctophilin 4)
- KCNQ2 (potassium voltage-gated channel subfamily Q member 2)
- LIN7B (lin-7 cell polarity scaffold B)
- LRRC4B (leucine rich repeat containing 4B)
- LRRN3 (leucine rich repeat neuronal 3)
- MAP6 (microtubule associated protein 6)
- MAPK8IP1 (mitogen-activated protein kinase 8 interacting protein 1)
- MARCHF4 (membrane associated ring-CH-type finger 4)
- MLC1 (modulator of VRAC current 1)
- MYF5 (myogenic factor 5)
- NACAD (NAC alpha domain containing)
- NAP1L5 (nucleosome assembly protein 1 like 5)
- NIM1K (NIM1 serine/threonine protein kinase)
- NLRP1 (NLR family pyrin domain containing 1)
- NOVA2 (NOVA alternative splicing regulator 2)
- NYAP1 (neuronal tyrosine phosphorylated phosphoinositide-3-kinase adaptor 1)
- P2RX6 (purinergic receptor P2X 6)
- PARD6A (par-6 family cell polarity regulator alpha)
- PCBP3 (poly(rC) binding protein 3)
- PCDH9 (protocadherin 9)
- PCSK1N (proprotein convertase subtilisin/kexin type 1 inhibitor)
- PHOX2A (paired like homeobox 2A)
- PHOX2B (paired like homeobox 2B)
- PPP2R5B (protein phosphatase 2 regulatory subunit B'beta)
- PRAF2 (PRA1 domain family member 2)
- PRCD (photoreceptor disc component)
- PRPH (peripherin)
- QDPR (quinoid dihydropteridine reductase)
- RAB39B (RAB39B, member RAS oncogene family)
- RABAC1 (Rab acceptor 1)
- REEP2 (receptor accessory protein 2)
- RFX4 (regulatory factor X4)
- RIPPLY2 (ripply transcriptional repressor 2)
- RTL8C (retrotransposon Gag like 8C)
- SERP2 (stress associated endoplasmic reticulum protein family member 2)
- SHF (Src homology 2 domain containing F)
- SLC1A3 (solute carrier family 1 member 3)
- SLC22A17 (solute carrier family 22 member 17)
- SLC35G2 (solute carrier family 35 member G2)
- SMIM29 (small integral membrane protein 29)
- SMIM45 (small integral membrane protein 45)
- SYP (synaptophysin)
- TAGLN3 (transgelin 3)
- TBCB (tubulin folding cofactor B)
- TCEAL5 (transcription elongation factor A like 5)
- TCEAL7 (transcription elongation factor A like 7)
- TERF2IP (TERF2 interacting protein)
- TLCD3B (TLC domain containing 3B)
- TLX2 (T cell leukemia homeobox 2)
- TMEM145 (transmembrane protein 145)
- TMEM179 (transmembrane protein 179)
- TMEM59L (transmembrane protein 59 like)
- TMIE (transmembrane inner ear)
- TPBGL (trophoblast glycoprotein like)
- TSTD2 (thiosulfate sulfurtransferase like domain containing 2)
- TSTD3P (thiosulfate sulfurtransferase like domain containing 3, pseudogene)
- UCHL1 (ubiquitin C-terminal hydrolase L1)

Gene set: LINC00364
